growth factor dependent regulation of skeletal muscle satellite cell proliferation
Bos taurus, Gene Ontology annotations

Any process that modulates the frequency, rate or extent of satellite cell proliferation; dependent on specific growth factor activity such as fibroblast growth factors and transforming growth factor beta.

Identifier: GO:0014843
Parent terms: is a regulation of skeletal muscle satellite cell proliferation
Aspect: biological process
Evidence codes: IEA electronic annotation

Genes annotated directly (1):
- FGF2 (fibroblast growth factor 2): involved in, IEA
